# Pituitary hormone deficiency

Organism: Homo sapiens
Source: PanelApp Australia gene panels (green: diagnostic grade; amber: borderline; red: low evidence)

This panel contains genes associated with pituitary hormone deficiency. Includes isolated hormone deficiency, combined hormone deficiencies, and panhypopituitarism. It has been compared against the Genomics England PanelApp 'Pituitary hormone deficiency' panel V4.1, with all discrepancies reviewed and resolved (November 2025).

Genes on the panel (139):
- AKT3 (AKT serine/threonine kinase 3): red, (monoallelic; overgrowth syndrome and/or cerebral malformations due to abnormalities in MTOR pathway genes, MONDO:0100283) PMID:38459620 PMID:28190287
- AMH (anti-Mullerian hormone): amber, (monoallelic; Hypogonadotropic hypogonadism, MONDO:0018555) PMID:31291191
- ANOS1 (anosmin 1): green, (x-linked; Hypogonadotropic hypogonadism 1 with or without anosmia (Kallmann syndrome 1), MIM# 308700) PMID:1594017 PMID:8504298
- ARHGAP35 (Rho GTPase activating protein 35): green, (monoallelic; Hypogonadotropic hypogonadism, MONDO:0015770, ARHGAP35-related)
- ARHGAP5 (Rho GTPase activating protein 5): red, (monoallelic; Kallmann syndrome MONDO:0018800) PMID:39308770 PMID:36178483
- ARNT2 (aryl hydrocarbon receptor nuclear translocator 2): amber, (biallelic; Webb-Dattani syndrome 615926)
- AVP (arginine vasopressin): green, (monoallelic; Diabetes insipidus, neurohypophyseal MIM#125700) PMID:6526016 PMID:1840604
- AXL (AXL receptor tyrosine kinase): red, (monoallelic; Hypogonadotropic hypogonadism, MONDO:0018555, AXL-related) PMID:24476074
- BMP2 (bone morphogenetic protein 2): red, (monoallelic; Short stature, facial dysmorphism, and skeletal anomalies with or without cardiac anomalies (617877)) PMID:24289245
- BMP4 (bone morphogenetic protein 4): green, (monoallelic; Microphthalmia, syndromic 6, MIM#607932)
- BRAF (B-Raf proto-oncogene, serine/threonine kinase): green, (monoallelic; Cardiofaciocutaneous syndrome, MONDO:0015280) PMID:33795686
- BTK (Bruton tyrosine kinase): green, (x-linked; Isolated growth hormone deficiency, type III, with agammaglobulinemia (307200)) PMID:9554752 PMID:8013627
- CCDC141 (coiled-coil domain containing 141): amber, (both monoallelic and biallelic; congenital hypogonadotropic hypogonadism, MONDO:0015770, CCDC141-related) PMID:251920460 PMID:28324054
- CCDC149 (coiled-coil domain containing 149): red, (biallelic; Syndromic disease, MONDO:0002254, CCDC149-related) PMID:40459248 PMID:42554577
- CDON (cell adhesion associated, oncogene regulated): amber, (monoallelic; Holoprosencephaly 11 (614226)) PMID:21802063 PMID:29749693
- CHD7 (chromodomain helicase DNA binding protein 7): green, (monoallelic; Hypogonadotropic hypogonadism 5 with or without anosmia (612370); CHARGE syndrome (214800)) PMID:29152903 PMID:30733481
- CLPP (caseinolytic mitochondrial matrix peptidase proteolytic subunit): amber, (biallelic; Perrault syndrome 3, MIM# 614129) PMID:23541340 PMID:25956234
- CPE (carboxypeptidase E): green, (biallelic; BDV syndrome MONDO:0859150) PMID:26120850 PMID:32936766
- CREB3L4 (cAMP responsive element binding protein 3 like 4): red, (monoallelic; Isolated congenital growth hormone deficiency, MONDO:0000050) PMID:34589056
- CUL4B (cullin 4B): green, (x-linked; Mental retardation, X-linked, syndromic 15 (Cabezas type)	300354)
- DCAF17 (DDB1 and CUL4 associated factor 17): green, (biallelic; Woodhouse-Sakati syndrome, MIM#	241080) PMID:19026396 PMID:20507343
- DLG2 (discs large MAGUK scaffold protein 2): green, (monoallelic; delayed puberty, self-limited, MONDO:0859205) PMID:32341572
- DUSP6 (dual specificity phosphatase 6): red, (monoallelic; Hypogonadotropic hypogonadism 19 with or without anosmia - MIM#615269) PMID:23643382 PMID:32389901
- EIF2S3 (eukaryotic translation initiation factor 2 subunit gamma): green, (x-linked; MEHMO syndrome, MIM# 300148) PMID:23063529 PMID:27333055
- EMX2 (empty spiracles homeobox 2): green, (monoallelic; Schizencephaly, MIM# 269160Hypogonadotropic hypogonadism, MONDO:0015770, EMX2-related; 46,XX or XY DSD, EMX2-related) PMID:41765865 PMID:34829455
- ESRP2 (epithelial splicing regulatory protein 2): amber, (monoallelic; Cleft palate, MONDO:0016064; Hypopituitarism MONDO:0005152) PMID:29805042
- FEZF1 (FEZ family zinc finger 1): amber, (biallelic; Hypogonadotropic hypogonadism 22, with or without anosmia 616030) PMID:25192046 PMID:32400067
- FGF17 (fibroblast growth factor 17): green, (monoallelic; Hypogonadotropic hypogonadism 20 with or without anosmia, MIM# 615270) PMID:23643382 PMID:31748124
- FGF8 (fibroblast growth factor 8): green, (monoallelic; Hypogonadotropic hypogonadism 6 with or without anosmia (612702)) PMID:22319038 PMID:21832120
- FGFR1 (fibroblast growth factor receptor 1): green, (monoallelic; Hypogonadotropic hypogonadism 2 with or without anosmia 147950)
- FLRT3 (fibronectin leucine rich transmembrane protein 3): red, (unknown; Hypogonadotropic hypogonadism 21 with anosmia (MIM# 615271)) PMID:23643382 PMID:31200363
- FOXA2 (forkhead box A2): green, (monoallelic; Hypopituitarism, MONDO:0005152; Hyperinsulinism, MONDO:0002177)
- FOXH1 (forkhead box H1): red, (monoallelic; Holoprosencephaly; No OMIM number)
- FSHB (follicle stimulating hormone subunit beta): green, (biallelic; Hypogonadotropic hypogonadism 24 without anosmia, MIM#229070) PMID:8220432 PMID:9280841
- GH1 (growth hormone 1): green, (both monoallelic and biallelic; Growth hormone deficiency, isolated, type IA (262400); Growth hormone deficiency, isolated, type IB (612781)) PMID:2840669 PMID:1603635
- GHR (growth hormone receptor): green, (both monoallelic and biallelic; Growth hormone insensitivity, partial (604271); Increased responsiveness to growth hormone (604271)) PMID:1999489 PMID:8488849
- GHRH (growth hormone releasing hormone): red, (unknown; No OMIM number; ?Isolated growth hormone deficiency due to defect in GHRF) PMID:15155578
- GHRHR (growth hormone releasing hormone receptor): green, (biallelic; Growth hormone deficiency, isolated, type IV (618157)) PMID:8528260 PMID:10084571
- GHSR (growth hormone secretagogue receptor): green, (both monoallelic and biallelic; Growth hormone deficiency, isolated partial (615925)) PMID:19789204 PMID:25557026
- GLI2 (GLI family zinc finger 2): green, (monoallelic; Culler-Jones syndrome (615849); Holoprosencephaly 9 (610829)) PMID:14581620 PMID:17096318
- GLI3 (GLI family zinc finger 3): green, (monoallelic; Greig cephalopolysyndactyly syndrome (175700); Pallister-Hall syndrome (146510)) PMID:24736735 PMID:15739154
- GNAI2 (G protein subunit alpha i2): green, (monoallelic; Syndromic disease MONDO:0002254, GNAI2-related) PMID:31036916 PMID:40926810
- GNRH1 (gonadotropin releasing hormone 1): green, (biallelic; Hypogonadotropic hypogonadism 12 with or without anosmia, MIM# 614841) PMID:19535795 PMID:19567835
- GNRHR (gonadotropin releasing hormone receptor): green, (biallelic; Hypogonadotropic hypogonadism 7 without anosmia (146110); Isolated congenital growth hormone deficiency, MONDO:0000050) PMID:28348023 PMID:9371856
- GPR161 (G protein-coupled receptor 161): red, (biallelic; Pituitary stalk interruption syndrome MONDO:0019828, GPR161-related) PMID:25322266
- HAMP (hepcidin antimicrobial peptide): red, (biallelic; Haemochromatosis, type 2B, MIM# 613313) PMID:12469120 PMID:34828384
- HESX1 (HESX homeobox 1): green, (both monoallelic and biallelic; Growth hormone deficiency with pituitary anomalies (182230); Pituitary hormone deficiency, combined, 5 (182230)) PMID:14561704 PMID:26781211
- HFE (homeostatic iron regulator): red, (biallelic; Haemochromatosis, MIM# 235200)
- HHIP (hedgehog interacting protein): red, (unknown; No OMIM number)
- HID1 (HID1 domain containing): green, (biallelic; Developmental and epileptic encephalopathy 105 with hypopituitarism MIM#619983) PMID:33999436
- HJV (hemojuvelin BMP co-receptor): red, (biallelic; Hemochromatosis, type 2A, MIM# 602390)
- HNRNPU (heterogeneous nuclear ribonucleoprotein U): red, (monoallelic; Epileptic encephalopathy, early infantile, 54 (617391))
- HS6ST1 (heparan sulfate 6-O-sulfotransferase 1): red, (other; {Hypogonadotropic hypogonadism 15 with or without anosmia} 614880) PMID:21700882
- IFT56 (intraflagellar transport 56): red, (biallelic; biliary, renal, neurologic, and skeletal syndrome, MONDO:0859191) PMID:32617964
- IGSF1 (immunoglobulin superfamily member 1): green, (x-linked; Hypothyroidism, central, and testicular enlargement, MIM# 300888) PMID:27310681 PMID:30086211
- IGSF10 (immunoglobulin superfamily member 10): amber, (both monoallelic and biallelic; Disorder of sex differentiation, MONDO:0002145, IGSF10-related) PMID:27137492 PMID:31042289
- IL17RD (interleukin 17 receptor D): red, (both monoallelic and biallelic; Hypogonadotropic hypogonadism 18 with or without anosmia, MIM# 615267) PMID:23643382 PMID:32389901
- IRS4 (insulin receptor substrate 4): green, (x-linked; Hypothyroidism, congenital, nongoitrous, 9, MIM# 301035) PMID:30061370 PMID:10644546
- JAG1 (jagged canonical Notch ligand 1): amber, (monoallelic; Hypogonadotropic hypogonadism, MONDO:0015770, JAG1-related) PMID:36729644
- KCNQ1 (potassium voltage-gated channel subfamily Q member 1): green, (monoallelic; Hypopituitarism, MONDO:0005152)
- KISS1 (KiSS-1 metastasis suppressor): amber, (biallelic; Hypogonadotropic hypogonadism 13 with or without anosmia, MIM#	614842) PMID:22335740 PMID:25783047
- KISS1R (KISS1 receptor): green, (biallelic; Hypogonadotropic hypogonadism 8 with or without anosmia (MIM#614837)) PMID:17164310 PMID:31073722
- KLB (klotho beta): green, (monoallelic; Hypogonadotropic hypogonadism MONDO:0018555, KLB-related) PMID:28754744
- KMT2A (lysine methyltransferase 2A): green, (monoallelic; Wiedemann-Steiner syndrome, MIM# 605130 AD)
- LEPR (leptin receptor): green, (biallelic; Obesity due to leptin receptor gene deficiency, MONDO:0013992) PMID:17229951 PMID:29545012
- LGR4 (leucine rich repeat containing G protein-coupled receptor 4): red, (monoallelic; Delayed puberty, self-limited, MONDO:0859205) PMID:32493844
- LHB (luteinizing hormone subunit beta): green, (biallelic; Hypogonadotropic hypogonadism 23 with or without anosmia (MIM#228300)) PMID:17761593 PMID:28092701
- LHX3 (LIM homeobox 3): green, (biallelic; Pituitary hormone deficiency, combined, 3 (221750))
- LHX4 (LIM homeobox 4): green, (monoallelic; Pituitary hormone deficiency, combined, 4 (262700)) PMID:18073311 PMID:18445675
- MAGEL2 (MAGE family member L2): green, (monoallelic; Schaaf-Yang syndrome, MIM# 615547) PMID:33820833 PMID:24076603
- NDNF (neuron derived neurotrophic factor): amber, (both monoallelic and biallelic; Hypogonadotropic hypogonadism 25 with anosmia MIM#618841) PMID:31883645 PMID:40788466
- NEUROG3 (neurogenin 3): green, (biallelic; Congenital malabsorptive diarrhea 4, MONDO:0012479; Hypogonadotropic hypogonadism, MONDO:0018555) PMID:36149814 PMID:27533310
- NFKB2 (nuclear factor kappa B subunit 2): green, (monoallelic; Immunodeficiency, common variable, 10 MIM# 615577; Low serum IgG, IgA, IgM) PMID:24140114 PMID:24888602
- NHLH2 (nescient helix-loop-helix 2): red, (biallelic; Hypogonadotropic hypogonadism 27 without anosmia , MIM#	619755) PMID:35066646
- NKX2-1 (NK2 homeobox 1): red, (monoallelic; NKX2-1 related choreoathetosis and congenital hypothyroidism with or without pulmonary dysfunction, MONDO:0100520) PMID:10931427 PMID:27066577
- NLGN3 (neuroligin 3): amber, (x-linked; X-linked complex neurodevelopmental disorder MONDO:0100148; {Autism susceptibility, X-linked 1} - MIM#300425) PMID:28584888 PMID:12669065
- NODAL (nodal growth differentiation factor): red, (monoallelic; Heterotaxy, visceral, 5 (270100))
- NOS1 (nitric oxide synthase 1): green, (monoallelic; Hypogonadotropic hypogonadism, MONDO:0018555) PMID:36197968
- NR0B1 (nuclear receptor subfamily 0 group B member 1): green, (x-linked; Adrenal hypoplasia, congenital (MIM# 300200)) PMID:19508677 PMID:26030781
- NRP1 (neuropilin 1): red, (monoallelic; Hypogonadotropic hypogonadism MONDO:0018555) PMID:34636164 PMID:28334861
- NRP2 (neuropilin 2): red, (monoallelic; Hypogonadotropic hypogonadism, MONDO:0018555) PMID:34636164 PMID:28334861
- NSMF (NMDA receptor synaptonuclear signaling and neuronal migration factor): red, (monoallelic; Hypogonadotropic hypogonadism 9 with or without anosmia, MIM#	614838) PMID:15362570 PMID:17235395
- OTX2 (orthodenticle homeobox 2): green, (monoallelic; Pituitary hormone deficiency, combined, 6 (613986); Microphthalmia, syndromic 5 (610125)) PMID:19965921 PMID:22715480
- PAX6 (paired box 6): red, (monoallelic; Aniridia (106210)) PMID:25342853
- PCSK1 (proprotein convertase subtilisin/kexin type 1): green, (biallelic; Obesity with impaired prohormone processing MIM#600955) PMID:30383237
- PITX2 (paired like homeodomain 2): green, (monoallelic; Anterior segment dysgenesis 4 (137600); Axenfeld-Rieger syndrome, type 1 (180500))
- PLXNA1 (plexin A1): amber, (monoallelic; Hypogonadotropic hypogonadism MONDO:0018555, PLXNA1-related) PMID:28334861 PMID:30467832
- PLXNA3 (plexin A3): green, (x-linked; Hypogonadotropic hypogonadism)
- PLXNB1 (plexin B1): amber, (monoallelic; Hypogonadotropic hypogonadism MONDO:0018555) PMID:35170806
- PNPLA6 (patatin like domain 6, lysophospholipase): green, (biallelic; Oliver-McFarlane syndrome (275400); Spastic paraplegia 39, autosomal recessive (612020)) PMID:25033069
- POLR3A (RNA polymerase III subunit A): green, (biallelic; Leukodystrophy, hypomyelinating, 7, with or without oligodontia and/or hypogonadotropic hypogonadism (607694))
- POLR3B (RNA polymerase III subunit B): green, (biallelic; Leukodystrophy, hypomyelinating, 8, with or without oligodontia and/or hypogonadotropic hypogonadism; OMIM #614381) PMID:27512013 PMID:23355746
- POMC (proopiomelanocortin): green, (biallelic; Obesity, adrenal insufficiency, and red hair due to POMC deficiency MIM#609734) PMID:33666293 PMID:40513101
- POU1F1 (POU class 1 homeobox 1): green, (both monoallelic and biallelic; Pituitary hormone deficiency, combined, 1 MIM# 613038; pituitary hypoplasia) PMID:1302000 PMID:1472057
- POU6F2 (POU class 6 homeobox 2): amber, (both monoallelic and biallelic; Hypogonadotropic hypogonadism, MONDO:0018555) PMID:37600690
- PRDM13 (PR/SET domain 13): amber, (biallelic; Cerebellar dysfunction, impaired intellectual development, and hypogonadotropic hypogonadism, MIM# 619761) PMID:34730112
- PREPL (prolyl endopeptidase like): green, (biallelic; Myasthenic syndrome, congenital, 22 MIM#616224; hypotonia-cystinuria syndrome) PMID:28726805 PMID:27604308
- PROK2 (prokineticin 2): green, (both monoallelic and biallelic; Hypogonadotropic hypogonadism 4 with or without anosmia (MIM#610628)) PMID:18559922 PMID:17054399
- PROKR2 (prokineticin receptor 2): green, (both monoallelic and biallelic; Hypogonadotropic hypogonadism 3 with or without anosmia (244200)) PMID:22319038 PMID:25678757
- PROP1 (PROP paired-like homeobox 1): green, (biallelic; Pituitary hormone deficiency, combined, 2 MIM# 262600)
- PSTPIP1 (proline-serine-threonine phosphatase interacting protein 1): red, (monoallelic; Holoprosencephaly; Pyogenic sterile arthritis, pyoderma gangrenosum, and acne (604416))
- PTCH1 (patched 1): red, (monoallelic; Holoprosencephaly 7 (610828)) PMID:11941477
- RAX (retina and anterior neural fold homeobox): amber, (biallelic; Microphthalmia, syndromic 16, MIM#611038)
- RBM28 (RNA binding motif protein 28): amber, (biallelic; ANE syndrome; Alopecia, neurologic defects, and endocrinopathy syndrome (612079)) PMID:20231366 PMID:18439547
- RNF216 (ring finger protein 216): green, (biallelic; Cerebellar ataxia-hypogonadism syndrome, MONDO:0008935) PMID:25841028 PMID:23656588
- RNPC3 (RNA binding region (RNP1, RRM) containing 3): green, (biallelic; Growth hormone deficiency; Intellectual disability) PMID:29866761 PMID:32462814
- ROBO1 (roundabout guidance receptor 1): green, (both monoallelic and biallelic (but biallelic mutations cause a more severe disease form); Pituitary hormone deficiency, combined or isolated, 8, MIM#	620303) PMID:30692597
- RUNDC1 (RUN domain containing 1): amber, (biallelic; Neurodevelopmental disorder with pituitary anomalies)
- SEMA3A (semaphorin 3A): green, (both monoallelic and biallelic (but biallelic mutations cause a more severe disease form); Hypogonadotropic hypogonadism 16 with or without anosmia - MIM#614897) PMID:28075028 PMID:33369061
- SEMA3E (semaphorin 3E): red, (biallelic; ?CHARGE syndrome (MIM#214800)) PMID:25985275
- SEMA3F (semaphorin 3F): green, (monoallelic; Hypogonadotropic hypogonadism)
- SHH (sonic hedgehog signaling molecule): amber, (monoallelic; Hypopituitarism, MONDO:0005152; Microphthalmia with coloboma 5 (611638)) PMID:22897141
- SIX3 (SIX homeobox 3): red, (monoallelic; Holoprosencephaly 2 (157170); Non-acquired combined pituitary hormone deficiency MONDO:0018762) PMID:35951005
- SLC15A4 (solute carrier family 15 member 4): red, (unknown; No OMIM number) PMID:29261175
- SLC20A1 (solute carrier family 20 member 1): red, (monoallelic; Bladder-Exstrophy-Epispadias Complex (BEEC))
- SLC29A3 (solute carrier family 29 member 3): green, (biallelic; Histiocytosis-lymphadenopathy plus syndrome, MIM# 602782) PMID:18940313 PMID:19336477
- SLC40A1 (solute carrier family 40 member 1): red, (monoallelic; Haemochromatosis, type 4, MIM# 606069) PMID:11431687 PMID:11518736
- SMCHD1 (structural maintenance of chromosomes flexible hinge domain containing 1): green, (monoallelic; Bosma arhinia microphthalmia syndrome, MIM#	603457; Arhinia, choanal atresia, microphthalmia MONDO:0011323) PMID:28067909 PMID:38808953
- SOX10 (SRY-box transcription factor 10): green, (monoallelic; Kallman syndrome; PCWH syndrome (MIM#609136)) PMID:23643381 PMID:15004559
- SOX11 (SRY-box transcription factor 11): green, (monoallelic; Intellectual developmental disorder with microcephaly and with or without ocular malformations or hypogonadotropic hypogonadism, MIM# 615866) PMID:29459093 PMID:24886874
- SOX2 (SRY-box transcription factor 2): green, (monoallelic; Microphthalmia, syndromic 3, MIM# 206900)
- SOX3 (SRY-box transcription factor 3): green, (x-linked; Panhypopituitarism, X-linked (312000); Mental retardation, X-linked, with isolated growth hormone deficiency (300123)) PMID:24346842 PMID:15800844
- SPRY4 (sprouty RTK signaling antagonist 4): amber, (monoallelic; Hypogonadotropic hypogonadism 17 with or without anosmia, MIM#	615266) PMID:23643382
- TAC3 (tachykinin precursor 3): green, (biallelic; Hypogonadotropic hypogonadism 10 with or without anosmia (MIM#614839)) PMID:19079066 PMID:20332248
- TACR3 (tachykinin receptor 3): green, (biallelic; Hypogonadotropic hypogonadism 11 with or without anosmia, MIM#	614840) PMID:20332248 PMID:19079066
- TBC1D32 (TBC1 domain family member 32): green, (biallelic; Syndromic hypopituitarism) PMID:32573025 PMID:32060556
- TBL1X (transducin beta like 1 X-linked): green, (x-linked; Hypothyroidism, congenital, nongoitrous, 8 MIM#301033)
- TBX19 (T-box transcription factor 19): green, (biallelic; Adrenocorticotropic hormone deficiency, 201400)
- TBX3 (T-box transcription factor 3): green, (monoallelic; Ulnar-mammary syndrome, MIM# 181450; MONDO:0008411) PMID:9207801 PMID:19938096
- TCF12 (transcription factor 12): green, (both monoallelic and biallelic; Hypogonadotropic hypogonadism 26 with or without anosmia, MIM# 619718; Kallmann syndrome) PMID:32620954
- TCF7L1 (transcription factor 7 like 1): red, (monoallelic; Combined pituitary deficiencies, genetic form, MONDO:0013099, TCF7L1-related) PMID:26764381
- TFR2 (transferrin receptor 2): red, (biallelic; Haemochromatosis, type 3 (MIM#604250)) PMID:24847265 PMID:29743178
- TGIF1 (TGFB induced factor homeobox 1): amber, (monoallelic; Holoprosencephaly 4, MONDO:0007734)
- TSHB (thyroid stimulating hormone subunit beta): green, (biallelic; Congenital hypothyroidism; Hypothryoidism, congenital, nongoitrous 4, 275100) PMID:2792087 PMID:27362444
- TUBB3 (tubulin beta 3 class III): green, (monoallelic; TUBB3-related tubulinopathy, MONDO:0100154; Congenital fibrosis of extraocular muscles 3A, syndromic 1, with anosmia and developmental delay, MIM#621655) PMID:34652576 PMID:25559402
- WDR11 (WD repeat domain 11): green, (monoallelic; Hypogonadotropic hypogonadism 14 with or without anosmia (614858))
- ZIC2 (Zic family zinc finger 2): red, (monoallelic; Holoprosencephaly 5 (609637)) PMID:24706429
- ZRSR2 (zinc finger CCCH-type, RNA binding motif and serine/arginine rich 2): green, (x-linked; Orofaciodigital syndrome XXI, MIM# 301132) PMID:38158857
- ZSWIM6 (zinc finger SWIM-type containing 6): red, (monoallelic; Neurodevelopmental disorder with movement abnormalities, abnormal gait, and autistic features (617865); Acromelic frontonasal dysostosis (603671))

Parent terms: is a Endocrine disorders
